# autosomal dominant intellectual developmental disorder 67

Organism: Danio rerio
Source: Alliance of Genome Resources disease annotations
Evidence codes: IEA electronic annotation

An autosomal dominant intellectual developmental disorder characterized by global developmental delay with variably impaired intellectual development apparent from infancy or early childhood that has material basis in heterozygous mutation in the GRIA1 gene on chromosome 5q33.

Associated genes (2):
- gria1a (glutamate ionotropic receptor AMPA type subunit 1a): implicated via orthology, IEA based on GRIA1 (Hsa)
- gria1b (glutamate ionotropic receptor AMPA type subunit 1b): implicated via orthology, IEA based on GRIA1 (Hsa)

Identifier: DOID:0061040
Synonyms: autosomal dominant mental retardation 67; MRD67
Parent terms: is a autosomal dominant intellectual developmental disorder
